Set: MALARIA
Species: Homo sapiens
Database: Enrichr library GWAS Catalog 2025
Set type: genes mapped to variants associated with a trait
Resource: https://www.ebi.ac.uk/gwas

Genes (359):
OR5P3, LMNTD1, CPLANE1, OR51L1, ADAMTS13, ZNF214, SFXN5, STAU2, CSMD1, NAP1L4, RRP8, OR52D1, CNGA4, IPPK, MPIG6B, SLPI, OR52B2, LSM6, CHRNA10, EIF3F, OR51F1, HHIP, DDAH2, ART1, VARS2,
PPFIBP2, CLGN, OR56A1, TRIM21, TRPM5, UCP1, POU5F1, MARVELD3, ILK, KPNA4, NUP155, SUPT20HL1, SMYD3, OR51V1, CLEC2A, ZMYND11, RBMXL2, TRIM22, RPUSD2, RAD51, RHOV, OR52I1, OR6A2, OR5P2, OMD,
CLEC2B, TRIM6, USP38, BICD2, EXOSC6, FABP7, DDX19A, SMPD1, EMC7, PGAP2, OR52E4, KNL1, OR52K1, MVB12B, ASPN, OR52A5, OR51T1, NDUFA8, MLXIPL, TRIM34, PDK3, ATP2B4, MORN5, LAX1, LMO1,
ART5, SLC23A1, UBQLN3, OR56B1, MICA, OR10A4, MRGPRG, STX1A, CRBN, OR52N2, SCOC, DLL4, OSBPL5, LY6G5C, PPP1R14D, ECSCR, RPL7A, HYDIN, RHOG, PGBD4, OR51F2, NUGGC, EMX1, OR52E2, SYT9,
SF3B3, MRPL17, LST1, IARS1, MUC21, SLC1A3, PAK2, SPATA24, OR51B2, KNSTRN, SURF1, CHRM5, SUPT20HL2, HBG2, PSORS1C1, OTUD4, MCCD1, OR51B5, TRIM68, DDX39B, NCR3, LHX6, OR52E8, OR51A4, PPM1L,
IVD, ZNF827, CLEC12A, PI3, SIL1, NCBP2, HLA-B, SENP5, OR51E1, DISP2, PAIP2, MUC22, VPS37D, OR51B6, MATR3, GTF2H4, FZD9, OR52W1, TUB, RYR3, DCHS1, STKLD1, HBB, APBB1, NCBP2AS2,
MICB, OR51E2, GCHFR, PHLDA2, CCKBR, OR51I1, KCNQ1, OR56A3, TPP1, ZNF195, LY6G6D, OR10A6, MMP26, CHST14, CCHCR1, SURF2, B3GALNT1, INPP4B, OR52J3, OR2D3, OR56A5, NFKBIL1, GYPA, HPX, ZNF215,
LRRTM2, VPS18, OR52I2, OGN, HBE1, CD81, TRIM59, UBE2W, RRM1, OR51M1, CSNK2B, TIMM10B, SMC4, FCSK, OVCH2, CAVIN3, EXOC6B, TCF19, OLFML1, ABHD11, DNAJC17, OR51A2, OBP2B, ST3GAL2, SURF6,
INO80, AVEN, NLRP10, PIGT, OR52E6, MUCL3, ARFIP2, CYP26B1, TTC29, APOM, RBPJL, PROB1, COG4, OR2AG1, OR56A4, TSSC4, PLEKHG1, POU4F2, DDC, OR52N1, MELTF, KLRF2, IL15, OR51B4, CHAC1,
AIF1, PIGZ, OR52L1, HBG1, SYS1, NUP98, BAZ1B, AARS1, ZNF484, SDC4, GPANK1, LY6G5B, RIC3, DBNDD2, FHIP1B, GAB1, PHGR1, PSORS1C2, CYB5R2, CCDC172, OR10A2, VAC14, TRIM3, OR10A3, CTNNA1,
NOL8, MMAA, PRRC2A, OR2D2, OR52A1, DIP2C, OR52K2, OR52M1, REXO4, BCL7B, NKAIN2, OR51D1, RMDN3, TSPAN32, MRGPRE, ABHD16A, IFT80, IL34, DDX19B, BAG6, MAML3, OR52R1, SLC10A7, UBQLNL, DNAJC18,
ARL14, CCDC32, OR52H1, TRIM5, LY6G6F, PRDM9, ATP6V1G2, SMPDL3A, CDKN1C, BUD23, SMARCA5, OR51G2, OR51S1, CLEC12B, TRIM6-TRIM34, SMAD1, OR52N4, TNFAIP3, DDR1, SCO1, TNF, ASCL2, LEKR1, LTB, BAHD1,
MED22, GYPE, MATN4, SSR3, OR52B4, TRIM36, OR10A5, LY6G6C, GFRA1, SEMG2, NOAZFP, TP53TG5, RNF150, FREM3, ELP3, NRG1, NLRP14, CDSN, SEMG1, GYPB, MTSS2, SPR, TBC1D9, ELOC, DNAJC30,
LTA, CARS1, SURF4, ELMOD2, TIPARP, WDR70, DYRK2, CLEC1B, ABCE1, TBL2, ABO, OR51I2, MZB1, OR52B6, ECM2, OR51Q1, KLRF1, OR2AG2, TAF10, DNHD1, ZFYVE19, CENPP, SPINT1, OR52N5, ANAPC10,
SFTA2, MGAT4D, OR51G1, NIPBL, TTLL11, STIM1, HBD, OR51A7, OR56B4
